TORC2 complex disassembly
Bos taurus, Gene Ontology annotations

The disaggregation of a TORC2 complex into its constituent components.

Identifier: GO:1905670
Synonyms: rapamycin and nutrient-insensitive TOR complex disassembly; TOR complex 2 disassembly; TORC 2 complex disassembly; TORC2 disassembly
Parent terms: is a protein-containing complex disassembly
Aspect: biological process
Evidence codes: IEA electronic annotation

Genes annotated directly (1):
- TRAF2 (TNF receptor associated factor 2): involved in, IEA
